# Junctional epidermolysis bullosa

Organism: Homo sapiens
Source: Enrichr library Rare Diseases AutoRIF ARCHS4 Predictions
Set type: genes associated with a disease
Resource: https://amp.pharm.mssm.edu/geneshot/

Genes (200):
CLDN1, SLC9A1, CEP170B, MPRIP, CLPTM1, GJB5, HDLBP, FLNB, SEPTIN9, UPF1, SFN, SUPT6H, GANAB, COL16A1, ZDHHC5, CTNNA1, ITGA2, IRF6, FOSL2, SNX33, SERPINB5, GJB2, P4HB, CLTB, PNLIPRP3,
DSP, MGAT1, CENPB, TRIM29, SEMA4B, MYO1B, JUP, RXRA, RRBP1, KIF13A, PVR, SMTN, AHNAK2, SBNO2, BLTP2, SLC39A7, EPS8L2, LAMC2, BCL9L, NCOR2, ALS2CL, ACTN1, BMP1, MRC2, PLXNB2,
TNS4, GPR87, CLCA2, ATRN, RARG, PLEC, NECTIN1, GRINA, NIBAN2, IL13RA1, SACK1G, TBC1D9B, SACK1H, TMEM127, MMP14, CDH3, ANXA8L1, MYO1C, INF2, ITGB6, WDR1, DSC3, ABCC1, RAB35, ADAM9,
GPC1, CAPN1, ISY1-RAB43, ITPKC, MYH9, ITPR3, LMNA, PERP, SURF4, ITGA6, TAOK2, SLC16A3, RAB11FIP5, LAMA3, PLXNA1, KRT75, FAT2, SLC12A4, AKT1, LRP10, GPR107, LASP1, MGAT4B, PIEZO1, PLCB3,
PTPRK, SH3PXD2A, CD151, NFE2L1, KRT5, KLK5, ANO6, NOP9, KCTD11, FGFBP1, CDC42BPB, HR, CAPNS1, TPM4, TBC1D2, SLC4A2, APH1A, SCAF1, SDF4, OSMR, FLII, ARHGEF11, CNOT12, GAA, EIF4G1,
DSG3, KRT17, MVP, SEC61A1, INTS1, SDC1, PXN, NDST1, ANXA11, MINK1, TINAGL1, KRT6B, INPPL1, SERINC2, SEC16A, KIF1C, ANKRD52, DNM2, ADGRF4, FLNA, LAD1, SEMA3F, MAPKAPK2, RPS6KA4, TGFBR2,
GALNT2, MYOF, FERMT1, EXT2, KIRREL1, CAST, ITGA3, TP63, PKP3, TMBIM1, PLEKHM2, FURIN, PPARD, TFE3, CAPN2, LRP1, COL7A1, TMEM63B, MICALL1, LAMB3, PTHLH, TLN1, KRT6A, PNPLA6, FAM120A,
MAP3K6, ITGB5, GIPC1, ERF, COL17A1, ADAM15, ACTN4, MYO1E, MMP10, MOGS, ITGB1, GJB3, IFFO2, CYFIP1, IGF2R, CHPF2, SHC1, CIC, LAMB2, KRT14, EHD2, NUCB1, PHRF1, LAMP1, PKP1
